# TSPYL5

Organism: Homo sapiens
Source: miEAA, NPInter mature

microRNAs (6):
- hsa-miR-548p
- hsa-miR-517c-3p
- hsa-miR-552-3p
- hsa-miR-626
- hsa-miR-654-3p
- hsa-miR-335-3p
